Organism: Rattus norvegicus
Source: Rat Genome Database Pathway Ontology annotations
Evidence codes: IDA direct assay

Genes annotated directly (2):
- Shmt1 (serine hydroxymethyltransferase 1): IDA PMID:3110140
- Shmt2 (serine hydroxymethyltransferase 2): IDA PMID:3110140

Pathway: glycine metabolic pathway
Those metabolic reactions involved in the synthesis, utilization and/or degradation of glycine, a non-essential amino acid. Glycine has the simplest amino acid structure with a hydrogen atom as its side chain. It is the major inhibitory neurotransmitter.
Identifier: PW:0000440
Parent terms: is a inhibitory neurotransmitter metabolic pathway; is a hydrophobic amino acid metabolic pathway
